Organism: Drosophila melanogaster
Source: FlyEnrichr library GO Molecular Function 2018
Set type: genes annotated to a Gene Ontology molecular function

Genes (30):
- CG17683 (uncharacterized protein)
- ND-13B (NADH dehydrogenase (ubiquinone) 13 kDa B subunit)
- ND-15 (NADH dehydrogenase (ubiquinone) 15 kDa subunit)
- ND-19 (NADH dehydrogenase (ubiquinone) 19 kDa subunit)
- ND-20 (NADH dehydrogenase (ubiquinone) 20 kDa subunit)
- ND-20L (NADH dehydrogenase (ubiquinone) 20 kDa subunit-like)
- ND-23 (NADH dehydrogenase (ubiquinone) 23 kDa subunit)
- ND-24 (NADH dehydrogenase (ubiquinone) 24 kDa subunit)
- ND-24L (NADH dehydrogenase (ubiquinone) 24 kDa subunit-like)
- ND-30 (NADH dehydrogenase (ubiquinone) 30 kDa subunit)
- ND-39 (NADH dehydrogenase (ubiquinone) 39 kDa subunit)
- ND-42 (NADH dehydrogenase (ubiquinone) 42 kDa subunit)
- ND-49 (NADH dehydrogenase (ubiquinone) 49 kDa subunit)
- ND-49L (NADH dehydrogenase (ubiquinone) 49 kDa subunit-like)
- ND-51 (NADH dehydrogenase (ubiquinone) 51 kDa subunit)
- ND-51L2 (NADH dehydrogenase (ubiquinone) 51 kDa subunit-like 2)
- ND-75 (NADH dehydrogenase (ubiquinone) 75 kDa subunit)
- ND-ASHI (NADH dehydrogenase (ubiquinone) ASHI subunit)
- ND-B12 (NADH dehydrogenase (ubiquinone) B12 subunit)
- ND-B14 (NADH dehydrogenase (ubiquinone) B14 subunit)
- ND-B15 (NADH dehydrogenase (ubiquinone) B15 subunit)
- ND-B16
- ND-B17 (NADH dehydrogenase (ubiquinone) B17 subunit)
- ND-B18 (NADH dehydrogenase (ubiquinone) B18 subunit)
- ND-B22 (NADH dehydrogenase (ubiquinone) B22 subunit)
- ND-B8 (NADH dehydrogenase (ubiquinone) B8 subunit)
- ND-MLRQ (NADH dehydrogenase (ubiquinone) MLRQ subunit)
- ND-MNLL (NADH dehydrogenase (ubiquinone) MNLL subunit)
- ND-PDSW (NADH dehydrogenase (ubiquinone) PDSW subunit)
- ND-SGDH (NADH dehydrogenase (ubiquinone) SGDH subunit)

Gene list: NADH dehydrogenase activity (GO:0003954)
